Organism: Homo sapiens
Source: miEAA, NPInter mature

microRNAs (17):
- hsa-miR-125a-3p
- hsa-miR-125b-5p
- hsa-miR-142-3p
- hsa-miR-151a-3p
- hsa-miR-155-3p
- hsa-miR-186-3p
- hsa-miR-190b-5p
- hsa-miR-200c-3p
- hsa-miR-299-3p
- hsa-miR-33a-3p
- hsa-miR-33b-3p
- hsa-miR-340-5p
- hsa-miR-4319
- hsa-miR-4676-3p
- hsa-miR-5590-3p
- hsa-miR-6893-3p
- hsa-miR-7-2-3p

microRNA set: NONHSAG016699
